Organism: Homo sapiens
Source: Enrichr library PhenGenI Association 2021
Set type: genes mapped to variants associated with a trait
Resource: https://www.ncbi.nlm.nih.gov/gap/phegeni

Genes (83):
- LINC00841 (long independently transcribed non-coding RNA 841)
- GPC6 (glypican 6)
- LINC01020 (long independently transcribed non-coding RNA 1020)
- LRIG1 (leucine rich repeats and immunoglobulin like domains 1)
- ASS1P12 (argininosuccinate synthetase 1 pseudogene 12)
- PCMTD1P3 (protein-L-isoaspartate (D-aspartate) O-methyltransferase domain containing 1 pseudogene 3)
- RSPO4 (R-spondin 4)
- C10orf143 (chromosome 10 open reading frame 143)
- CALD1 (caldesmon 1)
- NDUFAF6 (NADH:ubiquinone oxidoreductase complex assembly factor 6)
- IL1B (interleukin 1 beta)
- TPO (thyroid peroxidase)
- NEFL (neurofilament light chain)
- FBXO31 (F-box protein 31)
- PPIAP14 (peptidylprolyl isomerase A pseudogene 14)
- UBE2NL (ubiquitin conjugating enzyme E2 N like (gene/pseudogene))
- STXBP5L (syntaxin binding protein 5L)
- SNN (stannin)
- TRPC7 (transient receptor potential cation channel subfamily C member 7)
- MIR148A (microRNA 148a)
- HNRNPA1P47 (heterogeneous nuclear ribonucleoprotein A1 pseudogene 47)
- ATP8A2 (ATPase phospholipid transporting 8A2)
- CXCL12 (C-X-C motif chemokine ligand 12)
- VAC14 (VAC14 component of PIKFYVE complex)
- CDH13 (cadherin 13)
- FXNP1 (frataxin pseudogene 1)
- MIR7515 (microRNA 7515)
- TP53INP1 (tumor protein p53 inducible nuclear protein 1)
- HPSE2 (heparanase 2 (inactive))
- LINC00474 (long independently transcribed non-coding RNA 474)
- CACNA1E (calcium voltage-gated channel subunit alpha1 E)
- RRM2P4 (ribonucleotide reductase M2 polypeptide pseudogene 4)
- SNRPD2P1 (small nuclear ribonucleoprotein D2 pseudogene 1)
- CTNNA3 (catenin alpha 3)
- LITAF (lipopolysaccharide induced TNF factor)
- ATP5MC1P5 (ATP synthase membrane subunit c locus 1 pseudogene 5)
- CYRIA (CYFIP related Rac1 interactor A)
- PTPRB (protein tyrosine phosphatase receptor type B)
- RPL7P13 (ribosomal protein L7 pseudogene 13)
- MYCN (MYCN proto-oncogene, bHLH transcription factor)
- NYAP2 (neuronal tyrosine-phosphorylated phosphoinositide-3-kinase adaptor 2)
- HTR7 (5-hydroxytryptamine receptor 7)
- DUSP22 (dual specificity phosphatase 22)
- DCC (DCC netrin 1 receptor)
- IL37 (interleukin 37)
- LINC01247 (long independently transcribed non-coding RNA 1247)
- SPHKAP (SPHK1 interactor, AKAP domain containing)
- MIR548BA (microRNA 548ba)
- IL2RA (interleukin 2 receptor subunit alpha)
- NFE2L3 (NFE2 like bZIP transcription factor 3)
- CMYA5 (cardiomyopathy associated 5)
- CICP18 (capicua transcriptional repressor pseudogene 18)
- GLIS3 (GLIS family zinc finger 3)
- MAP2K6 (mitogen-activated protein kinase kinase 6)
- RNA5SP228 (RNA, 5S ribosomal pseudogene 228)
- TAFA2 (TAFA chemokine like family member 2)
- LOC101927661 (uncharacterized LOC101927661)
- MTX3 (metaxin 3)
- ADCK1 (aarF domain containing kinase 1)
- ZNF648 (zinc finger protein 648)
- ANGPT4 (angiopoietin 4)
- LINC00290 (long independently transcribed non-coding RNA 290)
- LOC90768
- MTCL1 (microtubule crosslinking factor 1)
- HIF3A (hypoxia inducible factor 3 subunit alpha)
- AHCYP5 (adenosylhomocysteinase pseudogene 5)
- BSCL2 (BSCL2 lipid droplet biogenesis associated, seipin)
- TANK (TRAF family member associated NFKB activator)
- HDAC9 (histone deacetylase 9)
- RPS4XP19 (ribosomal protein S4X pseudogene 19)
- MIR4297 (microRNA 4297)
- DLGAP1-AS5 (DLGAP1 antisense RNA 5)
- TMEM215 (transmembrane protein 215)
- WDHD1 (WD repeat and HMG-box DNA binding protein 1)
- LOC100996325
- HNRNPUL2-BSCL2 (HNRNPUL2-BSCL2 readthrough (NMD candidate))
- NEFM (neurofilament medium chain)
- OPCML (opioid binding protein/cell adhesion molecule like)
- PPIAP24 (peptidylprolyl isomerase A pseudogene 24)
- DELEC1 (deleted in esophageal cancer 1)
- LOC102724947
- FAT3 (FAT atypical cadherin 3)
- IRX1 (iroquois homeobox 1)

Set: Peripheral Nervous System Diseases
